Kinase: DAPK1 (death associated protein kinase 1)
Organism: Homo sapiens
Source: KEA3, prePPI library
Content: binding partners predicted by PrePPI

Interacting proteins (740):
AATF, ABL1, ABL2, ABR, ACAP1, ACAP2, ACAP3, ACBD6, ACTC1, ACVR1, ACVR1B, ACVR1C, ACVR2B, AGAP1, AGAP3, AGAP5, AKAP13, AKT1, AKT2, AKT3, AMHR2, ANK1, ANK2, ANK3, ANKAR,
ANKDD1B, ANKEF1, ANKFY1, ANKHD1, ANKIB1, ANKK1, ANKLE1, ANKLE2, ANKMY2, ANKRA2, ANKRD10, ANKRD11, ANKRD12, ANKRD13A, ANKRD13B, ANKRD13C, ANKRD16, ANKRD17, ANKRD18A, ANKRD18B, ANKRD19P, ANKRD2, ANKRD20A1, ANKRD20A4P, ANKRD20A5P,
ANKRD20A8P, ANKRD22, ANKRD23, ANKRD24, ANKRD26, ANKRD27, ANKRD28, ANKRD29, ANKRD31, ANKRD33, ANKRD33B, ANKRD34A, ANKRD34B, ANKRD34C, ANKRD35, ANKRD36, ANKRD36B, ANKRD36C, ANKRD37, ANKRD39, ANKRD40, ANKRD42, ANKRD44, ANKRD45, ANKRD46,
ANKRD49, ANKRD50, ANKRD52, ANKRD54, ANKRD55, ANKRD6, ANKRD61, ANKRD63, ANKRD65, ANKRD66, ANKRD7, ANKRD9, ANKS1A, ANKS3, ANKS4B, ANKS6, ANKZF1, APP, ARAF, ARHGAP4, ARHGEF11, ARHGEF12, ARHGEF16, ARHGEF17, ARHGEF18,
ARHGEF2, ARHGEF28, ARHGEF3, ARHGEF4, ARHGEF7, ARHGEF9, ARRB2, ASAP1, ASB1, ASB10, ASB11, ASB13, ASB14, ASB15, ASB16, ASB18, ASB3, ASB4, ASB5, ASB6, ASB7, ASB8, ASB9, ASPG, ATM,
ATP1B1, AURKA, BAG1, BAG2, BAG3, BANK1, BARD1, BCL2L11, BCL3, BCL6, BCOR, BCORL1, BCR, BECN1, BFAR, BID, BLK, BMP2K, BMPR2, BRAF, BRCA1, BRSK2, BTK, BUB1, CALML3,
CALU, CAMK1, CAMK1D, CAMK1G, CAMK2A, CAMK2B, CAMK2D, CAMK2G, CAMK4, CAMKK1, CAMKK2, CAMKV, CAMTA1, CAPZA2, CAPZB, CASK, CASKIN2, CASP1, CASP10, CASP14, CASP2, CASP3, CASP4, CASP5, CASP6,
CASP7, CASP8, CASP8AP2, CASP9, CCND1, CCND2, CCNDBP1, CCNG1, CDC42BPA, CDC42BPB, CDC42BPG, CDK1, CDK10, CDK11B, CDK13, CDK14, CDK15, CDK16, CDK17, CDK18, CDK2, CDK20, CDK4, CDK5R1, CDK6,
CDK8, CDK9, CDKL2, CDKN2A, CDKN2B, CDKN2C, CDKN2D, CFLAR, CHUK, CILK1, CIT, CLIP3, CLIP4, CLK1, CLK2, CLK3, CLK4, CLPB, COPS5, COQ8A, CORO1C, CRADD, CSNK1A1, CSNK1D, CSNK1E,
CSNK1G2, CSNK2A1, CSNK2A3, CTNNB1, CTTNBP2, CUL1, CUL3, DAPK1, DAPK2, DAPK3, DAXX, DCLK1, DCLK2, DDR1, DDR2, DDX3X, DDX5, DEDD, DEDD2, DGKI, DGKZ, DIABLO, DPF2, DST, DSTYK,
DYRK1A, DYRK1B, DYRK2, DYRK4, DZANK1, ECT2, EEF2, EGFR, EHF, EHMT1, EIF2AK1, EIF2AK2, EIF2AK4, ELAVL1, ELK3, ELK4, EP300, EPHA10, EPHA3, EPHA6, ERBB2, ERBB3, ERBB4, ERF, ERG,
ERN1, ERN2, ESPN, ESPNL, ESR1, ETS1, ETV3, ETV5, FADD, FANK1, FEM1A, FEM1B, FEM1C, FES, FGD1, FGD2, FGD3, FGD4, FGFR1, FGFR2, FGFR3, FGFR4, FRK, FYN, GABPB1,
GABPB2, GAK, GIT2, GLS, GLS2, GPANK1, GRB2, GRK1, GRK2, GRK3, GRK4, GRK5, GRK6, GSK3A, GSK3B, GUCY2C, GUCY2F, HACE1, HCK, HDAC1, HECTD1, HIPK1, HIPK2, HIPK3, HIPK4,
HSP90AA1, HSP90AB1, HSPA4, HSPA5, HUNK, IBTK, IFI16, IFI30, IGF1R, IKBKB, IKBKE, IKBKG, ILK, INVS, IRAK1, IRAK2, IRAK3, IRAK4, ITGB3BP, ITSN1, JAK1, JAK2, JAK3, KALRN, KANK1,
KANK2, KANK3, KANK4, KIDINS220, KIT, KLHL20, KRIT1, KSR1, KSR2, LATS1, LATS2, LCK, LHX8, LIMD1, LIMK1, LIMK2, LIMS2, LMTK1, LMTK2, LNX1, LRRK1, LRRK2, LTK, LYN, MADD,
MAK, MAP2K1, MAP2K2, MAP2K3, MAP2K5, MAP3K1, MAP3K10, MAP3K11, MAP3K13, MAP3K14, MAP3K19, MAP3K2, MAP3K20, MAP3K21, MAP3K3, MAP3K4, MAP3K5, MAP3K6, MAP3K7, MAP3K8, MAP3K9, MAP4K1, MAP4K2, MAP4K3, MAP4K4,
MAP4K5, MAPK1, MAPK10, MAPK12, MAPK13, MAPK14, MAPK15, MAPK3, MAPK4, MAPK6, MAPK7, MAPK8, MAPK8IP1, MAPK9, MAPKAPK2, MAPKAPK3, MAPKAPK5, MARK1, MARK2, MARK3, MARK4, MAST1, MAST2, MAST3, MAST4,
MASTL, MATK, MCF2, MCF2L, MCM3, MDM2, MELK, MERTK, MIB1, MIB2, MINK1, MKNK1, MOK, MOS, MTPN, MYD88, MYL12B, MYLK, MYLK2, MYO1B, MYO1D, MYO3A, MYO3B, NEK1, NEK10,
NEK11, NEK3, NEK4, NEK6, NEK8, NEK9, NET1, NFKB1, NFKB2, NFKBIA, NFKBIB, NFKBID, NFKBIE, NFKBIZ, NGEF, NGFR, NIM1K, NLK, NLRP1, NOTCH1, NOTCH2, NOTCH4, NPM1, NPR1, NRBP1,
NRBP2, NRK, NTRK1, NUAK1, NUAK2, NUDT12, OBI1, OBSCN, OSBPL1A, OXSR1, PAK1, PAK2, PAK3, PAK4, PAK5, PAK6, PCGF2, PDCD6, PDGFRA, PDGFRB, PDIK1L, PDLIM1, PDPK1, PDPK2P, PHKG1,
PHKG2, PHLDA3, PIK3R4, PIM1, PIM2, PIM3, PKDCC, PKM, PKMYT1, PKN1, PKN2, PKN3, PLA2G6, PLEKHG2, PLEKHG5, PLK1, PLK2, PLK5, PNCK, POTED, POTEF, POTEG, POTEH, POTEI, POTEJ,
POTEM, PPP1CA, PPP1CB, PPP1CC, PPP1R12A, PPP1R12B, PPP1R13B, PPP1R13L, PPP1R16A, PPP1R16B, PPP1R27, PPP2CA, PPP2CB, PPP2R1A, PPP2R1B, PPP2R2A, PPP2R2D, PPP2R5A, PRAG1, PREX1, PRKAA1, PRKAA2, PRKACA, PRKACB, PRKACG,
PRKAR2A, PRKAR2B, PRKCA, PRKCB, PRKCD, PRKCE, PRKCG, PRKCH, PRKCI, PRKCQ, PRKCZ, PRKD1, PRKD2, PRKD3, PRKG1, PRKG2, PRKX, PRKY, PSEN1, PSEN2, PSKH1, PSKH2, PSMD10, PTK2, PTK2B,
PTK6, PTK7, PXK, RAB27A, RAC1, RAF1, RAG1, RAI14, RASA1, RASGRF1, RASGRF2, RBBP6, RBPJ, REL, RELA, RIOK3, RIPK1, RIPK2, RIPK3, RIPK4, RNASEL, ROCK1, ROCK2, ROR1, RPS3,
RPS6KA1, RPS6KA2, RPS6KA3, RPS6KA4, RPS6KA5, RPS6KA6, RPS6KB1, RPS6KB2, RPS6KC1, RPS6KL1, RYK, SBK2, SBK3, SCYL2, SCYL3, SFN, SGK1, SGK2, SGK3, SH3KBP1, SH3RF1, SHANK3, SHC1, SIK1, SIK2,
SIK3, SIRT1, SLC25A24, SLK, SMAD3, SNCAIP, SNRK, SOCS2, SOCS3, SORT1, SOS1, SOS2, SOWAHB, SOWAHC, SOWAHD, SPEG, SPN, SPTAN1, SPTBN1, SQSTM1, SRC, SRPK2, ST13, STAT1, STAT3,
STK11, STK17A, STK17B, STK24, STK25, STK26, STK3, STK31, STK32B, STK32C, STK33, STK35, STK36, STK38, STK38L, STK39, STK4, STK40, STRADB, STX1A, SVIL, SYK, TANC1, TANC2, TBCK,
TEC, TERF1, TESK2, TEX14, TGFBR1, TIAM2, TLK1, TLK2, TMOD3, TNFRSF10A, TNFRSF10B, TNFRSF1A, TNFRSF25, TNIK, TNKS, TNKS2, TNNI3K, TP53, TP53BP2, TP53RK, TP73, TPM3, TRADD, TRAF6, TRANK1,
TRIB1, TRIB2, TRIM28, TRIO, TRPC4, TSC1, TSC2, TSSK2, TSSK4, TTBK1, TTBK2, TTLL3, TUBA1A, TUBA1C, TUBB, TUBB2A, TUBB4B, TWF1, UACA, UBC, UBD, UBTD2, UHMK1, ULK2, ULK4,
UNC5A, UNC5B, UNC5C, VAV1, VAV2, VAV3, VRK3, WNK3, YWHAB, YWHAE, YWHAG, YWHAQ, YWHAZ, ZDHHC13, ZDHHC17
